retrograde axonal transport
Drosophila melanogaster, Gene Ontology annotations

The directed movement of organelles or molecules along microtubules from the cell periphery toward the cell body in nerve cell axons.

Identifier: GO:0008090
Synonyms: retrograde axon cargo transport
Parent terms: is a axonal transport
Child terms with annotated genes: retrograde synaptic vesicle transport (2); retrograde axonal transport of mitochondrion (2); retrograde neuronal dense core vesicle transport (2)
Aspect: biological process
Evidence codes: IBA biological aspect of ancestor; IEA electronic annotation; IMP mutant phenotype

Genes annotated directly (9):
- Arp1 (Actin-related protein 1): involved in, IMP PMID:17360970
- CG42837 (uncharacterized protein): involved in, IMP PMID:18946501
- DCTN1-p150 (Dynactin 1, p150 subunit): involved in, IMP PMID:22542187; IMP PMID:28837701
- DCTN2-p50 (Dynactin 2, p50 subunit): involved in, IMP PMID:18946501
- DCTN5-p25 (Dynactin 5, p25 subunit): involved in, IMP PMID:18946501
- Dhc62B (Dynein heavy chain at 62B): involved in, IMP PMID:18946501
- Dhc64C (Dynein heavy chain 64C): involved in, IMP PMID:18946501; IBA; IEA
- Dlc90F (Dynein light chain 90F): involved in, IMP PMID:18946501
- Lis-1 (Lissencephaly-1): involved in, IMP PMID:18946501; IMP PMID:28837701; IBA

Further genes annotated to more specific terms (3):
- Aplip1 (APPL-interacting protein 1)
- Arp10 (Actin-related protein 10)
- unc-104 (uncoordinated-104)
